Organism: Drosophila melanogaster
Source: Alliance of Genome Resources disease annotations
Evidence codes: IEA electronic annotation

Associated genes (1):
- Dph1 (Diphthamide biosynthesis 1): implicated via orthology, IEA based on DPH1 (Hsa), Dph1 (Mmu)

Disease: diphthamide deficiency syndrome 1
A diphthamide deficiency syndrome that has material basis in homozygous or compound heterozygous mutation in the DPH1 gene on chromosome 17p13.3.
Identifier: DOID:0070477
Synonyms: DEDSSH1; developmental delay with short stature, dysmorphic facial features, and sparse hair 1; developmental delay with short stature, dysmorphic features, and sparse hair; DPH1-RELATED CONDITION; DPH1 syndrome; Loucks-Innes syndrome
Parent terms: is a diphthamide deficiency syndrome; is a syndrome; is a Growth Disorders; is a Psychomotor Disorders; is a Craniofacial Abnormalities
